Relations of Homo sapiens PIKFYVE in MSigDB transcription factor motif sets, through Pathway Commons

PIKFYVE has its expression controlled by HSF1; SP1.